Organism: Drosophila melanogaster
Source: Gene Ontology annotations
Aspect: biological process
Evidence codes: IMP mutant phenotype

Genes annotated directly (8):
- AttA (Attacin-A): involved in, IMP PMID:20668515
- CIA30 (Complex I intermediate-associated protein, 30 kDa): involved in, IMP PMID:23226344
- DptA (Diptericin A): involved in, IMP PMID:20668515
- Gpdh1 (Glycerol-3-phosphate dehydrogenase 1): involved in, IMP PMID:20668515
- Gyc89Db (Guanylyl cyclase at 89Db): involved in, IMP PMID:20592263
- Tm1 (Tropomyosin 1): involved in, IMP PMID:20668515
- Tmem214 (Transmembrane protein 214): involved in, IMP PMID:20668515
- UGP (UDP-glucose pyrophosphorylase): involved in, IMP PMID:20668515

GO term: response to hyperoxia
Any process that results in a change in state or activity of a cell or an organism (in terms of movement, secretion, enzyme production, gene expression, etc.) as a result of a stimulus indicating increased oxygen tension.
Identifier: GO:0055093
Synonyms: response to hyperoxic stress; response to increased oxygen tension
Parent terms: is a response to stress; is a response to increased oxygen levels
